head (part 3 of 4)
Danio rerio, Alliance of Genome Resources curated wild-type expression

Organism subdivision which is the part of the body which consists of the cranial and pharyngeal regions.

Identifier: ZFA:0001114
Parent terms: is a organism subdivision
Child terms with annotated genes: eye (4007); naris (4); oral region (272); barbel (37); cranium (1077); cranial vasculature (166); pharyngeal arch (1801); opercular cavity (1); maxillary barbel (7); cranial motor neuron (10); cephalic mesoderm (5)
Aspect: zebrafish anatomy
Further genes annotated only to more specific terms: 4115

Genes expressed here, continued:
- lrpap1: (Larval:Protruding-mouth, RNA in situ) PMID:36261846
- lrrcc1 (leucine rich repeat and coiled-coil centrosomal protein 1): (Pharyngula:Prim-25, RT-PCR) PMID:33476374
- lurap1: (Pharyngula:Prim-5, RNA in situ) PMID:27824130
- lyz: (Pharyngula:Prim-15, RNA in situ) PMID:11900976
- lzic: (Segmentation:20-25 somites, RNA in situ) PMID:15932753; (Segmentation:14-19 somites, RNA in situ) PMID:15932753; 1 more
- malat1: (Hatching:Long-pec, RNA in situ) PMID:30248354
- mapk7: (Hatching:Long-pec, RNA in situ) PMID:37256363; (Pharyngula:Prim-15, RNA in situ) PMID:37256363
- mapk8b: (Pharyngula:Prim-5, RNA in situ) PMID:32421721
- mapkbp1: (Pharyngula:Prim-15, RNA in situ) PMID:28089251
- marcksb: (Hatching:Long-pec, RNA in situ) PMID:23537994
- matn1: (Pharyngula:Prim-5, RNA in situ) PMID:24293366; (Larval:Protruding-mouth, RT-PCR) PMID:39171526; 1 more
- mb: (Larval:Day 4, RNA in situ) PMID:19378255
- mbtps1: (Segmentation:1-4 somites, RNA in situ) PMID:14612568; (Pharyngula:Prim-15, RNA in situ) PMID:14612568; 1 more
- mcc: (Segmentation:14-19 somites, RNA in situ) PMID:25183869; (Larval:Day 4, RNA in situ) PMID:25183869; 4 more
- mcm10: (Pharyngula:Prim-5, RNA in situ) PMID:37437546
- mcm3: (Segmentation:14-19 somites, RNA in situ) PMID:25485507; (Pharyngula:Prim-5, RNA in situ) PMID:25485507
- mcm5: (Larval:Day 4, western) PMID:16339308; (Larval:Protruding-mouth, western) PMID:16339308; 3 more
- mcp1: (Hatching:Long-pec, RNA in situ) PMID:28928022; (Larval:Protruding-mouth, RNA in situ) PMID:28928022; 2 more
- mcu: (Larval:Protruding-mouth, RNA in situ) PMID:31548178
- mdm2: (Hatching:Long-pec, RNA-seq) PMID:32703943; (Larval:Day 4, RNA in situ) PMID:23515471; 1 more
- mecom: (Hatching:Long-pec, RT-PCR) PMID:32044379; (Segmentation:5-9 somites, RNA in situ) PMID:16574097; 1 more
- med12: (Hatching:Long-pec, RNA in situ) PMID:16344459; (Pharyngula:Prim-5, RNA in situ) PMID:21901140
- med14: (Pharyngula:Prim-5, RNA in situ) PMID:25772472
- med25: (Hatching:Long-pec, RNA in situ) PMID:21427722; (Pharyngula:Prim-5, RNA in situ) PMID:21427722
- mef2aa: (Pharyngula:Prim-5, RT-PCR) PMID:36134886
- mef2ab: (Pharyngula:Prim-5, RT-PCR) PMID:36134886; (Segmentation:26+ somites, RT-PCR) PMID:36134886; 1 more
- mef2b: (Segmentation:20-25 somites, RT-PCR) PMID:36134886; (Segmentation:26+ somites, RT-PCR) PMID:36134886; 1 more
- mef2ca: (Pharyngula:Prim-5, RT-PCR) PMID:36134886; (Segmentation:26+ somites, RT-PCR) PMID:36134886; 1 more
- mef2cb: (Segmentation:20-25 somites, RT-PCR) PMID:36134886; (Pharyngula:Prim-5, RT-PCR) PMID:36134886; 1 more
- mef2d: (Pharyngula:Prim-5, RT-PCR) PMID:36134886; (Segmentation:20-25 somites, RT-PCR) PMID:36134886; 1 more
- megf6a (multiple EGF-like-domains 6a): (Pharyngula:Prim-5, RNA in situ) PMID:33026655; (Pharyngula:Prim-25, RNA in situ) PMID:33026655
- megf6b: (Pharyngula:Prim-5, RNA in situ) PMID:33026655
- mettl16: (Hatching:Long-pec, RNA in situ) PMID:32703943; (Larval:Protruding-mouth, RNA in situ) PMID:32703943; 1 more
- mettl3: (Pharyngula:Prim-25, RNA in situ) PMID:24407421
- mfn2: (Hatching:Long-pec, RNA in situ) PMID:20951042
- mgaa: (Pharyngula:Prim-15, RNA in situ) PMID:30324105; (Pharyngula:High-pec, RNA in situ) PMID:30324105; 4 more
- mir1-1: (Pharyngula:Prim-5, RNA in situ) PMID:33680101
- mir140: (Pharyngula:Prim-5, RNA in situ) PMID:18264099
- mitfa: (Hatching:Pec-fin, RNA in situ) PMID:19527705; (Pharyngula:Prim-5, RNA in situ) PMID:30840854; 8 more
- mlh1: (Pharyngula:Prim-25, RT-PCR) PMID:33476374
- mmp13a.1: (Larval:Day 6, RT-PCR) PMID:27069811; (Larval:Day 4, RT-PCR) PMID:27069811; 3 more
- mmp14a: (Gastrula:Bud, RNA in situ) PMID:18423448; (Hatching:Long-pec, RNA in situ) PMID:23326364; 1 more
- mmp14b: (Larval:Protruding-mouth, RNA in situ) PMID:23326364; (Gastrula:Bud, RNA in situ) PMID:18423448; 2 more
- mmp2: (Larval:Day 6, RT-PCR) PMID:27069811; (Larval:Day 4, RT-PCR) PMID:27069811; 6 more
- mmp9: (Larval:Day 5, RT-PCR) PMID:27069811; (Larval:Days 7-13, RT-PCR) PMID:27069811; 4 more
- mob1a: (Pharyngula:Prim-15, RNA in situ) PMID:19247963; (Hatching:Long-pec, RNA in situ) PMID:19247963; 2 more
- mob4: (Hatching:Long-pec, RNA in situ) PMID:26891128; (Larval:Days 7-13, RNA in situ) PMID:26891128
- mpc1: (Pharyngula:Prim-5, RNA in situ) PMID:28397687
- mpc2b: (Pharyngula:Prim-5, RNA in situ) PMID:28397687
- mpeg1.1: (Larval:Day 4, RT-PCR) PMID:35831435; (Larval:Protruding-mouth, RNA in situ) PMID:34979548
- mpx: (Hatching:Long-pec, RNA in situ) PMID:18377226; (Pharyngula:Prim-25, RNA in situ) PMID:18377226; 2 more
- mpzl1l: (Pharyngula:Prim-5, RNA in situ) PMID:24865967
- ms4a17a.4: (Larval:Days 7-13, RNA in situ) PMID:20849876
- msc: (Segmentation:26+ somites, RNA in situ) PMID:21347725
- msmo1: (Pharyngula:Prim-25, RNA in situ) PMID:15827125
- mstnb: (Adult, RT-PCR) PMID:15886039
- mt-co1: (Juvenile:Days 45-89, RT-PCR) PMID:34647195
- mt-nd1: (Juvenile:Days 45-89, RT-PCR) PMID:34647195
- mtch2: (Larval:Day 4, RNA in situ) PMID:27468124
- mtor: (Larval:Day 4, RNA in situ) PMID:17222402; (Hatching:Long-pec, RNA in situ) PMID:17222402; 3 more
- mtpap: (Adult, RT-PCR) PMID:20859253
- mustn1a: (Pharyngula:Prim-5, RNA in situ) PMID:27565701; (Hatching:Long-pec, RNA in situ) PMID:27565701
- myb: (Pharyngula:Prim-25, RNA in situ) PMID:26814702; (Pharyngula:Prim-5, RNA in situ) PMID:16914492
- myca: (Pharyngula:Prim-5, RNA in situ) PMID:30202007; (Larval:Protruding-mouth, RNA in situ) PMID:30202007; 2 more
- mycb: (Pharyngula:Prim-15, RNA in situ) PMID:29225165
- myd88: (Pharyngula:Prim-5, RNA in situ) PMID:19218482
- myl1: (Larval:Protruding-mouth, RT-PCR) PMID:39171526
- myl13: (Larval:Protruding-mouth, RT-PCR) PMID:39171526
- myl7: (Larval:Protruding-mouth, RNA in situ) PMID:27993976
- mylk5: (Hatching:Long-pec, RT-PCR) PMID:33476374; (Pharyngula:Prim-25, RT-PCR) PMID:33476374
- myo18ab: (Pharyngula:Prim-5, RNA in situ) PMID:27824130
- myod1: (Hatching:Long-pec, RNA in situ) PMID:42207799; (Larval:Protruding-mouth, RT-PCR) PMID:39171526
- naa35: (Hatching:Long-pec, RNA in situ) PMID:16484612
- naa50: (Hatching:Long-pec, RNA in situ) PMID:16484612
- nap1l1: (Pharyngula:Prim-5, RNA in situ) PMID:31669493; (Hatching:Long-pec, RNA in situ) PMID:31669493; 1 more
- napaa: (Pharyngula:Prim-15, RNA in situ) PMID:23725763; (Hatching:Long-pec, RNA in situ) PMID:23725763; 3 more
- napab: (Pharyngula:Prim-5, RNA in situ) PMID:23725763; (Hatching:Long-pec, RNA in situ) PMID:23725763; 3 more
- napba: (Hatching:Long-pec, RNA in situ) PMID:23725763; (Segmentation:14-19 somites, RNA in situ) PMID:23725763; 3 more
- napbb: (Hatching:Pec-fin, RNA in situ) PMID:23725763; (Segmentation:14-19 somites, RNA in situ) PMID:23725763; 3 more
- nbl1: (Pharyngula:High-pec, RNA in situ) PMID:19320994; (Hatching:Long-pec, RNA in situ) PMID:19320994; 5 more
- ncor1: (Segmentation:14-19 somites, RNA in situ) PMID:19735730; (Pharyngula:Prim-25, RNA in situ) PMID:18193022; 2 more
- ndrg3a: (Segmentation:14-19 somites, RNA in situ) PMID:34665878
- ndst1a (N-deacetylase/N-sulfotransferase (heparan glucosaminyl) 1a): (Larval:Protruding-mouth, RNA in situ) PMID:25767878
- ndst1b (N-deacetylase/N-sulfotransferase (heparan glucosaminyl) 1b): (Larval:Protruding-mouth, RNA in situ) PMID:25767878
- ndst2a: (Larval:Protruding-mouth, RNA in situ) PMID:25767878; (Pharyngula:Prim-25, RNA in situ) PMID:25767878; 2 more
- negr1: (Hatching:Long-pec, RNA in situ) PMID:18296487
- nek1: (Larval:Day 4, RNA in situ) PMID:30165106
- nes: (Larval:Protruding-mouth, RNA in situ) PMID:38235293
- neurod1: (Larval:Day 5, RT-PCR) PMID:39215931; (Hatching:Pec-fin, RT-PCR) PMID:39215931; 1 more
- neurod4: (Larval:Protruding-mouth, RT-PCR) PMID:27458029
- neurog1: (Segmentation:1-4 somites, RNA in situ) PMID:18193022; (Larval:Protruding-mouth, RNA in situ) PMID:19289112
- nf1a: (Larval:Protruding-mouth, RNA in situ) PMID:19966217; (Larval:Day 4, RNA in situ) PMID:19966217; 1 more
- nf1b: (Larval:Day 4, RNA in situ) PMID:19966217; (Hatching:Long-pec, RNA in situ) PMID:19966217; 1 more
- nfatc1: (Segmentation:26+ somites, RNA in situ) PMID:22119054
- nfybb: (Pharyngula:Prim-5, RNA in situ) PMID:19442608
- nid1a: (Pharyngula:Prim-25, RNA in situ) PMID:31034836; (Pharyngula:Prim-5, RNA in situ) PMID:31034836
- nid1b: (Pharyngula:Prim-25, RNA in situ) PMID:31034836; (Pharyngula:Prim-5, RNA in situ) PMID:31034836; 1 more
- nid2a: (Pharyngula:Prim-5, RNA in situ) PMID:31034836; (Hatching:Long-pec, RNA in situ) PMID:31034836; 1 more
- nid2b (nidogen 2b (osteonidogen)): (Segmentation:14-19 somites, RNA in situ) PMID:31988185; (Pharyngula:Prim-25, RNA in situ) PMID:31034836; 3 more
- nipbla: (Pharyngula:Prim-5, RNA in situ) PMID:22039349; (Pharyngula:Prim-15, RNA in situ) PMID:22039349
- nipblb: (Pharyngula:Prim-15, RNA in situ) PMID:22039349; (Pharyngula:Prim-5, RNA in situ) PMID:22039349
- nipsnap1: (Pharyngula:Prim-5, RNA in situ) PMID:30982665; (Larval:Day 4, RNA in situ) PMID:30982665; 3 more
- nkl.1 (NK-lysin tandem duplicate 1): (Adult, RT-PCR) PMID:25813149
- nkl.2: (Adult, RT-PCR) PMID:25813149
- nkl.3: (Adult, RT-PCR) PMID:25813149
- nkl.4: (Adult, RT-PCR) PMID:25813149
- nkx2-1: (Pharyngula:Prim-15, RT-PCR) PMID:21555593
- nkx2.2a: (Pharyngula:Prim-5, RNA in situ) PMID:20122919
- nkx2.2b: (Segmentation:14-19 somites, RNA in situ) PMID:15582776
- nkx2.4b: (Pharyngula:Prim-5, RNA in situ) PMID:39872065
- nkx3-1: (Pharyngula:Prim-15, RNA in situ) PMID:38683849
- nkx3-2: (Pharyngula:Prim-25, RNA in situ) PMID:12588851
- nlk2: (Pharyngula:Prim-5, RNA in situ) PMID:22373574; (Pharyngula:Prim-15, RNA in situ) PMID:22373574
- noc3l (NOC3-like DNA replication regulator): (Larval:Protruding-mouth, RNA in situ) PMID:19097072
- nog1: (Pharyngula:Prim-5, RNA in situ) PMID:25617839
- nog2 (noggin 2): (Larval:Protruding-mouth, RNA in situ) PMID:10491267; (Pharyngula:Prim-5, RNA in situ) PMID:25617839
- nop56: (Larval:Day 4, RT-PCR) PMID:36009362; (Larval:Protruding-mouth, RT-PCR) PMID:36009362; 1 more
- nop58: (Larval:Day 4, RT-PCR) PMID:36009362; (Larval:Day 5, RT-PCR) PMID:36009362; 1 more
- nos1apa: (Pharyngula:Prim-5, RT-PCR) PMID:24857694
- nos2a: (Larval:Day 4, RNA in situ) PMID:19501636; (Larval:Protruding-mouth, RNA in situ) PMID:19501636; 2 more
- notch1a: (Larval:Protruding-mouth, RNA in situ) PMID:38235293; (Segmentation:10-13 somites, RNA in situ) PMID:18534570
- notch1b: (Hatching:Long-pec, RNA in situ) PMID:19890913
- noto: (Hatching:Long-pec, RT-PCR) PMID:31602413
- npc2.1: (Pharyngula:Prim-5, RNA in situ) PMID:33722902; (Pharyngula:Prim-15, RNA in situ) PMID:33722902; 1 more
- npl: (Pharyngula:Prim-5, RNA in situ) PMID:30568043
- npnta: (Pharyngula:Prim-15, RNA in situ) PMID:21937601; (Pharyngula:Prim-5, RNA in situ) PMID:21937601
- nqo1: (Pharyngula:Prim-5, RNA in situ) PMID:32889095
- nr1d4a: (Hatching:Long-pec, RNA in situ) PMID:17496157
- nr1h3: (Hatching:Long-pec, RNA in situ) PMID:18297735
- nr3c1: (Larval:Day 6, RNA in situ) PMID:24796658; (Segmentation:10-13 somites, RNA in situ) PMID:24796658; 2 more
- nr5a2: (Larval:Day 4, RT-PCR) PMID:27069811; (Larval:Day 5, RT-PCR) PMID:27069811; 3 more
- nrp1a: (Pharyngula:Prim-5, RNA in situ) PMID:26681691
- nrp2b: (Segmentation:14-19 somites, RNA in situ) PMID:23791820; (Segmentation:20-25 somites, RNA in situ) PMID:23791820
- nsfa (N-ethylmaleimide-sensitive factor a): (Larval:Day 5, RT-PCR) PMID:19549326
- nsfb (N-ethylmaleimide-sensitive factor b): (Hatching:Long-pec, RNA in situ) PMID:26618645; (Larval:Day 5, RT-PCR) PMID:19549326; 1 more
- nsmce1: (Pharyngula:Prim-25, RT-PCR) PMID:33476374; (Hatching:Long-pec, RT-PCR) PMID:33476374
- ntm: (Hatching:Long-pec, RNA in situ) PMID:18296487
- ntn1b: (Pharyngula:Prim-15, RNA in situ) PMID:25476803
- nup107: (Hatching:Long-pec, RNA in situ) PMID:22965233; (Pharyngula:Prim-5, RNA in situ) PMID:22965233; 1 more
- nup62l: (Hatching:Long-pec, RNA in situ) PMID:25605329
- olfm1a: (Gastrula:Bud, RNA in situ) PMID:18667622
- optn: (Pharyngula:Prim-5, RNA in situ) PMID:25329564; (Larval:Day 4, RNA in situ) PMID:25329564
- or109-6: (Larval:Day 6, RNA in situ) PMID:36944644
- or30bt1: (Larval:Day 6, RNA in situ) PMID:36944644
- or30bt3: (Larval:Day 6, RNA in situ) PMID:36944644
- or30bu1: (Larval:Day 6, RNA in situ) PMID:36944644
- or30bu2: (Larval:Day 6, RNA in situ) PMID:36944644
- or30bv1: (Larval:Day 6, RNA in situ) PMID:36944644
- or30by3: (Larval:Day 6, RNA in situ) PMID:36944644
- or41a3: (Larval:Day 6, RNA in situ) PMID:36944644
- or42c1: (Larval:Day 6, RNA in situ) PMID:36944644
- or42e1: (Larval:Day 6, RNA in situ) PMID:36944644
- or60a1: (Larval:Day 6, RNA in situ) PMID:36944644
- or62b3: (Larval:Day 6, RNA in situ) PMID:36944644
- or62c3: (Larval:Day 6, RNA in situ) PMID:36944644
- or62c4: (Larval:Day 6, RNA in situ) PMID:36944644
- or62c5: (Larval:Day 6, RNA in situ) PMID:36944644
- or64b1: (Larval:Day 6, RNA in situ) PMID:36944644
- or64b2: (Larval:Day 6, RNA in situ) PMID:36944644
- or64c1: (Larval:Day 6, RNA in situ) PMID:36944644
- or6at1: (Larval:Day 6, RNA in situ) PMID:36944644
- or71at1: (Larval:Day 6, RNA in situ) PMID:36944644
- or80a13 (odorant receptor, family 80, subfamily A, member 13): (Larval:Day 6, RNA in situ) PMID:36944644
- or80a6: (Larval:Day 6, RNA in situ) PMID:36944644
- or90b2: (Larval:Day 6, RNA in situ) PMID:36944644
- or90j1: (Larval:Day 6, RNA in situ) PMID:36944644
- or92a1: (Larval:Day 6, RNA in situ) PMID:36944644
- or93a10p: (Larval:Day 6, RNA in situ) PMID:36944644
- or93a2: (Larval:Day 6, RNA in situ) PMID:36944644
- or93a6: (Larval:Day 6, RNA in situ) PMID:36944644
- or93a7: (Larval:Day 6, RNA in situ) PMID:36944644
- orai1a (ORAI calcium release-activated calcium modulator 1a): (Larval:Day 5, RT-PCR) PMID:30889933
- orai1b: (Larval:Day 5, RT-PCR) PMID:30889933
- orai2: (Larval:Day 5, RT-PCR) PMID:30889933
- ostn: (Larval:Protruding-mouth, RNA in situ) PMID:27993976
- otx1 (orthodenticle homeobox 1): (Gastrula:Bud, RNA in situ) PMID:7893604; (Segmentation:5-9 somites, RNA in situ) PMID:7893604
- oxr1a: (Larval:Protruding-mouth, RNA in situ) PMID:23567754; (Pharyngula:Prim-5, RNA in situ) PMID:23567754; 2 more
- oxr1b: (Pharyngula:Prim-5, RNA in situ) PMID:23567754; (Larval:Day 5, RNA in situ) PMID:23567754; 2 more
- p2rx3a: (Segmentation:5-9 somites, RNA in situ) PMID:19529983
- p2ry12: (Larval:Protruding-mouth, RNA in situ) PMID:32555443; (Pharyngula:Prim-5, RNA in situ) PMID:32555443
- palmdb: (Adult, RT-PCR) PMID:23368736
- parn: (Larval:Protruding-mouth, RNA in situ) PMID:37340076; (Larval:Day 5, RNA in situ) PMID:37340076; 2 more
- pax10: (Pharyngula:Prim-5, RNA in situ) PMID:23359656
- pax2a: (Gastrula:Bud, RNA in situ) PMID:9007230
- pax3a: (Pharyngula:Prim-5, RNA in situ) PMID:20122919; (Hatching:Long-pec, immunohistochemistry) PMID:17554685
- pax3b: (Pharyngula:Prim-5, RNA in situ) PMID:18417109
- pax7a (paired box 7a): (Pharyngula:Prim-5, immunohistochemistry) PMID:17554685; (Hatching:Long-pec, immunohistochemistry) PMID:17554685
- pax7b (paired box 7b): (Larval:Day 6, RNA in situ) PMID:18417109
- pbx1a: (Larval:Days 7-13, RT-PCR) PMID:27069811; (Larval:Day 4, RT-PCR) PMID:27069811; 3 more
- pbx1b: (Larval:Days 7-13, RT-PCR) PMID:27069811; (Larval:Day 5, RT-PCR) PMID:27069811; 3 more
- pcdh10a: (Pharyngula:Prim-5, RNA in situ) PMID:29604249
- pcdh18b: (Segmentation:5-9 somites, RNA in situ) PMID:18415941
- pcm1: (Hatching:Long-pec, RT-PCR) PMID:33476374; (Pharyngula:Prim-25, RT-PCR) PMID:33476374
- pcna: (Larval:Protruding-mouth, RNA in situ) PMID:32277752; (Larval:Protruding-mouth, RNA in situ) PMID:33199730; 4 more
- pdcd10a: (Hatching:Long-pec, RNA in situ) PMID:20592472; (Pharyngula:Prim-5, RNA in situ) PMID:20592472; 1 more
- pdcd10b (programmed cell death 10b): (Pharyngula:Prim-5, RNA in situ) PMID:20592472; (Hatching:Long-pec, RNA in situ) PMID:20592472
- pde1a: (Adult, RT-PCR) PMID:24700876
- pde4d (phosphodiesterase 4D, cAMP-specific): (Larval:Protruding-mouth, RNA in situ) PMID:24203977
- pde6c: (Larval:Day 4, western) PMID:28378769
- pdgfaa (platelet-derived growth factor alpha polypeptide a): (Segmentation:14-19 somites, RNA in situ) PMID:22676467; (Segmentation:20-25 somites, RNA in situ) PMID:18264099
- pdgfba: (Hatching:Long-pec, RNA in situ) PMID:20593033; (Larval:Protruding-mouth, RNA in situ) PMID:20593033
- pdgfra (platelet-derived growth factor receptor, alpha polypeptide): (Segmentation:10-13 somites, RNA in situ) PMID:22676467; (Segmentation:14-19 somites, RNA in situ) PMID:22676467; 1 more
- pdx1: (Larval:Protruding-mouth, RNA in situ) PMID:29203233
- per1b: (Larval:Protruding-mouth, RNA in situ) PMID:25673850
- pes1: (Pharyngula:Prim-5, RNA in situ) PMID:29225165
- pex14: (Hatching:Long-pec, RNA in situ) PMID:20556416
- pfn1: (Hatching:Long-pec, RNA in situ) PMID:30165106; (Larval:Protruding-mouth, RNA in situ) PMID:30165106; 1 more
- pglyrp2: (Larval:Day 4, RNA in situ) PMID:28982700
- pgm5: (Pharyngula:Prim-5, RNA in situ) PMID:24963132
- phf21ab: (Segmentation:14-19 somites, RNA in situ) PMID:22770980
- phf8: (Segmentation:10-13 somites, RNA in situ) PMID:20622853; (Larval:Day 5, RNA in situ) PMID:20622853; 4 more
- phlda3: (Larval:Protruding-mouth, RT-PCR) PMID:27458029; (Hatching:Long-pec, RNA in situ) PMID:30188605; 1 more
- phox2ba: (Hatching:Long-pec, RNA in situ) PMID:37239446
- pi4kb: (Pharyngula:High-pec, RNA in situ) PMID:19320994; (Hatching:Long-pec, RNA in situ) PMID:19320994; 5 more
- pigq: (Pharyngula:Prim-5, RNA in situ) PMID:42269271
- pik3r4: (Hatching:Long-pec, RNA in situ) PMID:27882921
- pikfyve (phosphoinositide kinase, FYVE finger containing): (Larval:Protruding-mouth, RNA in situ) PMID:18558518; (Larval:Day 5, RNA in situ) PMID:18558518; 1 more
- pin1: (Segmentation:1-4 somites, RNA in situ) PMID:28426725; (Hatching:Long-pec, western) PMID:28426725
- pink1: (Pharyngula:Prim-25, RNA in situ) PMID:19320994; (Larval:Protruding-mouth, RNA in situ) PMID:19320994; 5 more
- pip5k1aa (phosphatidylinositol-4-phosphate 5-kinase, type I, alpha, a): (Pharyngula:Prim-5, RNA in situ) PMID:30321068
- pip5k1ab: (Pharyngula:Prim-5, RNA in situ) PMID:30321068
- pip5k1ca: (Pharyngula:Prim-5, RNA in situ) PMID:37451268; (Pharyngula:Prim-5, RNA in situ) PMID:30321068; 1 more
- pip5k1cb: (Hatching:Long-pec, RNA in situ) PMID:37451268; (Pharyngula:Prim-5, RNA in situ) PMID:37451268
- pitx2: (Pharyngula:Prim-15, RT-PCR) PMID:21555593
- pitx3: (Larval:Day 5, western) PMID:15804565; (Larval:Protruding-mouth, western) PMID:15804565; 3 more
- pkd1a: (Pharyngula:Prim-5, RNA in situ) PMID:20335443
- pknox1.1: (Hatching:Long-pec, RNA in situ) PMID:14711874; (Pharyngula:Prim-5, RNA in situ) PMID:14711874
- pknox1.2: (Hatching:Long-pec, RNA in situ) PMID:20423710; (Pharyngula:Prim-25, RNA in situ) PMID:20423710
- plagx: (Pharyngula:Prim-5, RNA in situ) PMID:16378757
- plekho1b: (Segmentation:20-25 somites, RNA in situ) PMID:22553210
- plk1: (Hatching:Long-pec, RNA in situ) PMID:20625580
- plod1a: (Hatching:Long-pec, RNA in situ) PMID:17056240
- plod2: (Hatching:Long-pec, RNA in situ) PMID:17056240; (Hatching:Long-pec, RNA in situ) PMID:34571620; 1 more
- plxnb2a.1: (Pharyngula:Prim-5, RNA in situ) PMID:20737504
- pnp4a: (Segmentation:20-25 somites, RNA in situ) PMID:20460180
- poc5: (Pharyngula:Prim-5, RNA in situ) PMID:25642776
- poll: (Pharyngula:Prim-5, RNA in situ) PMID:17387144
- pomca: (Larval:Days 14-20, RT-PCR) PMID:34440752; (Juvenile:Days 45-89, RT-PCR) PMID:33248229
- pomcb: (Juvenile:Days 45-89, RT-PCR) PMID:33248229
- ponzr1: (Pharyngula:Prim-5, RNA in situ) PMID:17530925
- pou1f1: (Juvenile:Days 45-89, RT-PCR) PMID:33248229
- pou3f1: (Segmentation:14-19 somites, RNA in situ) PMID:28648842
- pou5f3: (Gastrula:Bud, RNA in situ) PMID:7669688; (Segmentation:1-4 somites, RNA in situ) PMID:7669688
- ppdpfa: (Larval:Protruding-mouth, RNA in situ) PMID:24652768
- ppp1r12a: (Pharyngula:Prim-15, RNA in situ) PMID:18776143; (Pharyngula:Prim-5, RNA in situ) PMID:18776143
- ppp2r3b: (Pharyngula:Prim-5, RNA in situ) PMID:37100808
- ppp4ca: (Pharyngula:Prim-5, RNA in situ) PMID:22595677; (Hatching:Long-pec, RNA in situ) PMID:22595677
- ppp4cb: (Pharyngula:Prim-5, RNA in situ) PMID:22595677; (Hatching:Long-pec, RNA in situ) PMID:22595677
- prdm16 (PR domain containing 16): (Hatching:Long-pec, RT-PCR) PMID:32044379
- prdm1a: (Hatching:Long-pec, RT-PCR) PMID:32044379
- prdm1b: (Pharyngula:Prim-5, RT-PCR) PMID:38456586; (Hatching:Long-pec, RT-PCR) PMID:38456586
- prdm1c: (Hatching:Long-pec, RT-PCR) PMID:38456586; (Pharyngula:Prim-5, RT-PCR) PMID:38456586
- prim1: (Pharyngula:Prim-5, RNA in situ) PMID:18287205
- prl: (Larval:Days 14-20, RT-PCR) PMID:34440752; (Juvenile:Days 45-89, RT-PCR) PMID:33248229
- prokr1b: (Hatching:Long-pec, RNA in situ) PMID:35226401
- prox1a: (Segmentation:10-13 somites, immunohistochemistry) PMID:9767161; (Segmentation:14-19 somites, immunohistochemistry) PMID:9767161
- prox3: (Segmentation:10-13 somites, RNA in situ) PMID:22216143; (Segmentation:5-9 somites, RNA in situ) PMID:22216143
- prpf3: (Hatching:Long-pec, RNA in situ) PMID:32703943; (Hatching:Long-pec, RNA-seq) PMID:32703943; 1 more
- prpf31: (Hatching:Long-pec, RNA-seq) PMID:32703943; (Hatching:Long-pec, RT-PCR) PMID:33476374; 3 more
- prpf4: (Larval:Protruding-mouth, RNA in situ) PMID:32703943; (Hatching:Long-pec, RNA in situ) PMID:32703943; 1 more
- prpf6: (Larval:Protruding-mouth, RNA in situ) PMID:32703943; (Hatching:Long-pec, RNA in situ) PMID:32703943; 1 more
- prpf8: (Larval:Protruding-mouth, RNA in situ) PMID:32703943; (Hatching:Long-pec, RNA-seq) PMID:32703943; 1 more
- prss56: (Larval:Day 4, RT-PCR) PMID:35285860
- psmb1 (proteasome 20S subunit beta 1): (Larval:Protruding-mouth, RNA in situ) PMID:39171526
- psmd1: (Larval:Day 4, mass spec) PMID:35831435
- psmd6: (Hatching:Long-pec, RNA in situ) PMID:20724448; (Larval:Protruding-mouth, RNA in situ) PMID:20724448
- ptch1: (Larval:Days 7-13, RT-PCR) PMID:27069811; (Larval:Protruding-mouth, RT-PCR) PMID:27069811; 4 more
- ptch2: (Pharyngula:Prim-5, RNA in situ) PMID:29263200; (Pharyngula:Prim-5, RNA in situ) PMID:20122919; 6 more
- ptf1a: (Larval:Protruding-mouth, RT-PCR) PMID:36009362; (Larval:Day 5, RT-PCR) PMID:36009362
- ptger3: (Segmentation:14-19 somites, RNA in situ) PMID:28254818; (Pharyngula:Prim-5, RNA in situ) PMID:28254818
- ptgs2a: (Larval:Days 7-13, RT-PCR) PMID:26961169
- ptgs2b: (Larval:Day 4, RT-PCR) PMID:36396940; (Larval:Days 7-13, RT-PCR) PMID:26961169
- pthlha: (Segmentation:14-19 somites, RNA in situ) PMID:22761277; (Segmentation:5-9 somites, RNA in situ) PMID:22761277
- pthlhb: (Segmentation:5-9 somites, RNA in situ) PMID:22761277; (Segmentation:14-19 somites, RNA in situ) PMID:22761277
- ptk2aa: (Pharyngula:Prim-5, RNA in situ) PMID:28625871; (Hatching:Long-pec, RNA in situ) PMID:28625871
- ptk7a: (Pharyngula:Prim-5, RNA in situ) PMID:23533179; (Segmentation:10-13 somites, RNA in situ) PMID:23533179
- ptmab: (Hatching:Long-pec, immunohistochemistry) PMID:24032683
- ptp4a2b: (Pharyngula:Prim-5, RNA in situ) PMID:23641863
- ptp4a3a: (Pharyngula:Prim-15, RNA in situ) PMID:23641863; (Hatching:Long-pec, RNA in situ) PMID:26846972; 3 more
- ptpn11a: (Larval:Day 5, RNA in situ) PMID:24736444; (Larval:Protruding-mouth, RNA in situ) PMID:24736444; 5 more
- ptpn11b: (Larval:Day 5, RNA in situ) PMID:24736444; (Pharyngula:Prim-15, RNA in situ) PMID:24736444; 2 more
- ptpra: (Pharyngula:Prim-5, RNA in situ) PMID:11731262
- ptprsa: (Pharyngula:Prim-5, RNA in situ) PMID:11731262
- pum2: (Segmentation:1-4 somites, RNA in situ) PMID:21660475; (Pharyngula:Prim-5, RNA in situ) PMID:21660475
- qkia: (Segmentation:5-9 somites, RNA in situ) PMID:26727370
- rab38c: (Pharyngula:Prim-5, RNA in situ) PMID:26818140
- rad17: (Pharyngula:Prim-25, RT-PCR) PMID:33476374
- rad51b: (Pharyngula:Prim-25, RT-PCR) PMID:33476374
- rad9a: (Pharyngula:Prim-25, RT-PCR) PMID:33476374
- raf1a: (Hatching:Long-pec, RNA in situ) PMID:17603482
- rag1: (Larval:Day 4, RNA in situ) PMID:35831435
- ralgapa1: (Hatching:Long-pec, RNA in situ) PMID:19733229; (Pharyngula:Prim-5, RNA in situ) PMID:19733229; 1 more
- raptor: (Pharyngula:Prim-15, RNA in situ) PMID:17222402
- raraa: (Gastrula:Bud, RNA in situ) PMID:17507415
- rarab: (Larval:Protruding-mouth, RT-PCR) PMID:27069811; (Larval:Days 7-13, RT-PCR) PMID:27069811; 3 more
- rargb: (Gastrula:Bud, RNA in situ) PMID:17195188
- rasa1a: (Hatching:Long-pec, RNA in situ) PMID:24837431
- rasa1b: (Hatching:Long-pec, RNA in situ) PMID:24837431
- rasgrp4: (Pharyngula:Prim-25, RNA in situ) PMID:23184941
- rbfox1l: (Pharyngula:Prim-5, RNA in situ) PMID:21925157
- rbfox2: (Pharyngula:Prim-5, RNA in situ) PMID:21925157; (Pharyngula:Prim-25, RNA in situ) PMID:21925157
- rbpja: (Pharyngula:Prim-15, RNA in situ) PMID:17098223
- rbpjb (recombination signal binding protein for immunoglobulin kappa J region b): (Pharyngula:Prim-15, RNA in situ) PMID:17098223
- rcl1 (RNA terminal phosphate cyclase-like 1): (Pharyngula:Prim-5, RNA in situ) PMID:34019640; (Hatching:Long-pec, RNA in situ) PMID:34019640
- rcor1: (Segmentation:20-25 somites, RNA in situ) PMID:31301200; (Pharyngula:Prim-25, RNA in situ) PMID:31301200
- rdh10a: (Pharyngula:Prim-15, RT-PCR) PMID:21555593
- reck: (Pharyngula:Prim-25, RT-PCR) PMID:40339127
- rerea: (Segmentation:10-13 somites, RNA in situ) PMID:17576618; (Hatching:Long-pec, RNA in situ) PMID:17576618; 3 more
- rgmd: (Pharyngula:Prim-5, RNA in situ) PMID:37891482
- rho: (Hatching:Long-pec, RT-PCR) PMID:31602413
- rhot1a: (Hatching:Long-pec, RNA in situ) PMID:26482085
